Organism: Homo sapiens
Source: Alliance of Genome Resources disease annotations
Evidence codes: IAGP association of genotype and phenotype

Associated genes (1):
- COMT (catechol-O-methyltransferase): implicated, IAGP PMID:21300128

Disease: bulimia nervosa
An eating disorder characterized by the restraining of food intake for a period of time followed by an over intake or binging period that results in feelings of guilt and low self-esteem.
Identifier: DOID:12129
Synonyms: BN; hyperorexia nervosa
Parent terms: is a eating disorder; is a Bulimia
